Transcription factor: WRKY29 (AT4G23550)
Species: Arabidopsis thaliana
Database: AGRIS AtRegNet

DAP-seq targets, PMID 27203113 (2394):
3BETAHSD/D2, 4CL5, 5PTASE13, A/N-InvC, AAC2, AAP4, AAP5, AAT1, ABCB1, ABCB11, ABCB12, ABCB15, ABCB17, ABCC11, ABCG1, ABCG12, ABCG16, ABCG21, ABCG25, ABCG34, ABCG41, ABCI12, ABCI17, ABF2, ABI1,
ABI3, ABI4, ABIL1, ABR1, ACA1, ACA9, ACBP3, ACD6, ACDO1, ACI1, ACLA-1, ACLA-2, ACLA-3, ACO2, ACR11, ACS, ACS2, ACS5, ACS6, ACS8, ACS9, ACT8, ACYB-2, ADC1, ADF5,
ADNT1, ADSS, ADT4, AGD2, AGD8, AGD9, AGL28, AGL6, AGL66, AGL91, AGO4, AGP11, AGP31, AGP6, AIR12, AIR3, AKN2, AlaAT1, ALB3, ALD1, ALMT12, AMP1, AMT1;2, ANT, AP1,
APK2A, APX6, ARC3, ARCK1, ARF2, ARFB1C, ARG1, ARR11, ARR4, ASL1, ASY3, AT1G01180, AT1G01471, AT1G01660, AT1G02030, AT1G02270, AT1G02360, AT1G02610, AT1G03030, AT1G03210, AT1G03370, AT1G03590, AT1G03740, AT1G03820, AT1G04171,
AT1G04360, AT1G04501, AT1G04800, AT1G05136, AT1G05140, AT1G05370, AT1G05510, AT1G05650, AT1G05700, AT1G05960, AT1G06070, AT1G06135, AT1G06330, AT1G06700, AT1G07160, AT1G07170, AT1G07175, AT1G07190, AT1G07200, AT1G07280, AT1G07476, AT1G07650, AT1G07870, AT1G08710, AT1G09157,
AT1G09400, AT1G09620, AT1G09645, AT1G09980, AT1G10050, AT1G10180, AT1G10440, AT1G10745, AT1G10900, AT1G11185, AT1G11210, AT1G11320, AT1G11370, AT1G11500, AT1G11670, AT1G11925, AT1G12190, AT1G12423, AT1G12760, AT1G12890, AT1G12930, AT1G13000, AT1G13310, AT1G13485, AT1G13550,
AT1G13609, AT1G14170, AT1G14205, AT1G14240, AT1G14340, AT1G14455, AT1G14549, AT1G14730, AT1G15400, AT1G15530, AT1G15860, AT1G15885, AT1G15890, AT1G16100, AT1G16170, AT1G16225, AT1G16670, AT1G16950, AT1G17010, AT1G17090, AT1G17277, AT1G17640, AT1G17860, AT1G17930, AT1G17940,
AT1G17970, AT1G18170, AT1G18382, AT1G19210, AT1G19240, AT1G19380, AT1G20310, AT1G20640, AT1G21010, AT1G21300, AT1G21590, AT1G21930, AT1G22040, AT1G22580, AT1G22810, AT1G23000, AT1G23037, AT1G23170, AT1G23350, AT1G23510, AT1G23710, AT1G23840, AT1G24068, AT1G24148, AT1G24320,
AT1G24530, AT1G25370, AT1G25390, AT1G26100, AT1G26380, AT1G26420, AT1G26470, AT1G26690, AT1G26720, AT1G26850, AT1G26860, AT1G26930, AT1G27020, AT1G27100, AT1G27120, AT1G27170, AT1G27180, AT1G27330, AT1G27921, AT1G27930, AT1G27990, AT1G28250, AT1G28307, AT1G28390, AT1G28680,
AT1G28740, AT1G28790, AT1G28840, AT1G28930, AT1G28990, AT1G29250, AT1G29290, AT1G29320, AT1G29650, AT1G29670, AT1G29730, AT1G29740, AT1G29850, AT1G30130, AT1G30320, AT1G30350, AT1G30660, AT1G30700, AT1G30720, AT1G30730, AT1G30757, AT1G30780, AT1G31175, AT1G31220, AT1G31355,
AT1G32460, AT1G32780, AT1G32928, AT1G33200, AT1G33440, AT1G33475, AT1G33550, AT1G33610, AT1G33817, AT1G33840, AT1G33880, AT1G33930, AT1G34320, AT1G35115, AT1G35330, AT1G35340, AT1G35537, AT1G35660, AT1G36070, AT1G36445, AT1G36940, AT1G36970, AT1G38065, AT1G38140, AT1G40104,
AT1G43280, AT1G43675, AT1G43895, AT1G43980, AT1G44020, AT1G45231, AT1G45238, AT1G45242, AT1G47370, AT1G47480, AT1G48210, AT1G48220, AT1G48268, AT1G48280, AT1G48330, AT1G48640, AT1G49030, AT1G49032, AT1G49050, AT1G49230, AT1G50180, AT1G50770, AT1G51620, AT1G51645, AT1G51790,
AT1G51805, AT1G51823, AT1G51850, AT1G51860, AT1G51890, AT1G51900, AT1G51920, AT1G52060, AT1G52070, AT1G52100, AT1G52110, AT1G52200, AT1G52320, AT1G52700, AT1G52710, AT1G52800, AT1G52810, AT1G52930, AT1G52950, AT1G53120, AT1G53330, AT1G53380, AT1G53430, AT1G53610, AT1G53625,
AT1G53635, AT1G53660, AT1G54240, AT1G54445, AT1G54450, AT1G54700, AT1G54820, AT1G54880, AT1G54890, AT1G55040, AT1G55365, AT1G55410, AT1G55450, AT1G55535, AT1G55590, AT1G55690, AT1G55880, AT1G56120, AT1G56415, AT1G56460, AT1G56470, AT1G56480, AT1G56700, AT1G57840, AT1G58050,
AT1G58130, AT1G58225, AT1G59550, AT1G59660, AT1G59710, AT1G59740, AT1G59835, AT1G59910, AT1G60180, AT1G60380, AT1G60420, AT1G60760, AT1G60783, AT1G61270, AT1G61360, AT1G61420, AT1G61460, AT1G61500, AT1G61660, AT1G61750, AT1G61900, AT1G62120, AT1G62301, AT1G62310, AT1G62320,
AT1G62370, AT1G62660, AT1G63205, AT1G63220, AT1G63480, AT1G63580, AT1G63740, AT1G64385, AT1G64405, AT1G64830, AT1G65080, AT1G65150, AT1G65200, AT1G65483, AT1G65486, AT1G65500, AT1G65690, AT1G65845, AT1G65850, AT1G66180, AT1G66345, AT1G66450, AT1G66480, AT1G66553, AT1G66710,
AT1G66780, AT1G66800, AT1G66930, AT1G67060, AT1G67270, AT1G67328, AT1G67410, AT1G67510, AT1G67920, AT1G68110, AT1G68940, AT1G69030, AT1G69150, AT1G69570, AT1G69890, AT1G69980, AT1G70185, AT1G70250, AT1G70420, AT1G70430, AT1G70450, AT1G70550, AT1G70770, AT1G70950, AT1G70990,
AT1G71691, AT1G72060, AT1G72190, AT1G72880, AT1G73350, AT1G73740, AT1G73850, AT1G74360, AT1G74440, AT1G74680, AT1G74790, AT1G75000, AT1G75710, AT1G76070, AT1G76120, AT1G76350, AT1G76360, AT1G76440, AT1G76520, AT1G76530, AT1G76580, AT1G76600, AT1G76660, AT1G76780, AT1G76994,
AT1G77280, AT1G77750, AT1G77960, AT1G78060, AT1G78170, AT1G78190, AT1G78780, AT1G78840, AT1G78850, AT1G78860, AT1G78922, AT1G79130, AT1G79245, AT1G79740, AT1G79870, AT1G80400, AT1G80450, AT1G80520, AT1G80530, AT1G80620, AT1G80831, AT2G01023, AT2G01050, AT2G01560, AT2G02060,
AT2G02210, AT2G02795, AT2G03510, AT2G03580, AT2G03810, AT2G03900, AT2G04100, AT2G04110, AT2G04300, AT2G04510, AT2G04860, AT2G05410, AT2G05760, AT2G05786, AT2G05803, AT2G05910, AT2G05914, AT2G06025, AT2G06760, AT2G06822, AT2G07180, AT2G07483, AT2G07704, AT2G07716, AT2G07811,
AT2G07880, AT2G08986, AT2G09992, AT2G11135, AT2G11170, AT2G13760, AT2G13910, AT2G13975, AT2G14590, AT2G14870, AT2G14878, AT2G15690, AT2G15780, AT2G15830, AT2G15840, AT2G16530, AT2G16535, AT2G16660, AT2G17000, AT2G17055, AT2G17723, AT2G17740, AT2G17760, AT2G18010, AT2G18162,
AT2G18970, AT2G19160, AT2G19360, AT2G19806, AT2G20110, AT2G20350, AT2G20562, AT2G20818, AT2G20835, AT2G21020, AT2G21905, AT2G22122, AT2G22220, AT2G22420, AT2G22510, AT2G22620, AT2G22880, AT2G22942, AT2G23200, AT2G23321, AT2G23330, AT2G23360, AT2G23710, AT2G23890, AT2G24130,
AT2G24165, AT2G24693, AT2G24750, AT2G24880, AT2G25210, AT2G25280, AT2G25409, AT2G25420, AT2G25430, AT2G25460, AT2G26860, AT2G27160, AT2G27320, AT2G27420, AT2G27660, AT2G27980, AT2G28060, AT2G28540, AT2G28620, AT2G28710, AT2G28810, AT2G28920, AT2G28940, AT2G29010, AT2G29065,
AT2G29790, AT2G29920, AT2G29995, AT2G30032, AT2G30220, AT2G30650, AT2G30780, AT2G30985, AT2G31335, AT2G31345, AT2G31820, AT2G31862, AT2G31990, AT2G32295, AT2G33255, AT2G33509, AT2G33760, AT2G33780, AT2G33847, AT2G33890, AT2G33910, AT2G33930, AT2G33950, AT2G34150, AT2G34315,
AT2G34330, AT2G34580, AT2G35090, AT2G35250, AT2G35360, AT2G35910, AT2G36040, AT2G36180, AT2G36210, AT2G36440, AT2G36680, AT2G36690, AT2G36860, AT2G37435, AT2G37440, AT2G37540, AT2G37700, AT2G37800, AT2G37820, AT2G38010, AT2G38255, AT2G38550, AT2G38823, AT2G38870, AT2G39210,
AT2G39270, AT2G39410, AT2G39420, AT2G39518, AT2G39530, AT2G39580, AT2G39920, AT2G39960, AT2G39980, AT2G40020, AT2G40113, AT2G40230, AT2G40920, AT2G40990, AT2G41178, AT2G41342, AT2G41640, AT2G41760, AT2G41810, AT2G41970, AT2G42060, AT2G42110, AT2G42320, AT2G42460, AT2G43590,
AT2G43610, AT2G43620, AT2G43690, AT2G43850, AT2G43890, AT2G44040, AT2G44220, AT2G44340, AT2G44360, AT2G44600, AT2G45020, AT2G45220, AT2G45670, AT2G45750, AT2G45850, AT2G46150, AT2G46535, AT2G46550, AT2G46662, AT2G46940, AT2G47120, AT2G47550, AT2G47630, AT2G47720, AT2G47740,
AT3G01175, AT3G01230, AT3G01331, AT3G01380, AT3G01472, AT3G01513, AT3G01830, AT3G01960, AT3G02120, AT3G02250, AT3G02315, AT3G02430, AT3G02840, AT3G03405, AT3G03670, AT3G03680, AT3G03852, AT3G04140, AT3G04360, AT3G04500, AT3G04700, AT3G04721, AT3G04750, AT3G05050, AT3G05320,
AT3G05440, AT3G05640, AT3G06130, AT3G06142, AT3G06750, AT3G07230, AT3G07260, AT3G07274, AT3G07750, AT3G08820, AT3G09020, AT3G09050, AT3G09320, AT3G09385, AT3G09735, AT3G09830, AT3G10195, AT3G10260, AT3G10290, AT3G10300, AT3G10720, AT3G11310, AT3G12040, AT3G12910, AT3G12915,
AT3G13280, AT3G13500, AT3G13590, AT3G13594, AT3G13610, AT3G13800, AT3G13820, AT3G13880, AT3G13882, AT3G13898, AT3G13950, AT3G15250, AT3G15310, AT3G15357, AT3G15518, AT3G15534, AT3G15650, AT3G16510, AT3G16940, AT3G17090, AT3G17100, AT3G17150, AT3G17340, AT3G17365, AT3G17400,
AT3G17920, AT3G18280, AT3G18450, AT3G18773, AT3G18840, AT3G19010, AT3G19025, AT3G19030, AT3G19055, AT3G19120, AT3G19400, AT3G19615, AT3G19660, AT3G20270, AT3G20360, AT3G20620, AT3G20640, AT3G20760, AT3G20975, AT3G21080, AT3G21300, AT3G21351, AT3G21620, AT3G21650, AT3G21770,
AT3G22030, AT3G22060, AT3G22350, AT3G22510, AT3G22920, AT3G23040, AT3G23175, AT3G24610, AT3G25099, AT3G25240, AT3G25610, AT3G25680, AT3G25720, AT3G26147, AT3G26872, AT3G26910, AT3G26950, AT3G27090, AT3G27150, AT3G27390, AT3G27610, AT3G27845, AT3G27997, AT3G28350, AT3G28430,
AT3G28450, AT3G28480, AT3G28630, AT3G28850, AT3G28923, AT3G28950, AT3G29000, AT3G29033, AT3G29034, AT3G29037, AT3G29170, AT3G29690, AT3G29725, AT3G30187, AT3G30705, AT3G32023, AT3G32047, AT3G33030, AT3G33055, AT3G33058, AT3G33130, AT3G33187, AT3G33555, AT3G41979, AT3G42550,
AT3G42900, AT3G42910, AT3G43540, AT3G43570, AT3G44060, AT3G44150, AT3G44205, AT3G44610, AT3G44700, AT3G44718, AT3G45070, AT3G45180, AT3G45200, AT3G45256, AT3G45260, AT3G45410, AT3G45420, AT3G45440, AT3G45690, AT3G46110, AT3G46280, AT3G46350, AT3G46400, AT3G46600, AT3G46690,
AT3G46700, AT3G46710, AT3G46730, AT3G46850, AT3G46930, AT3G46990, AT3G47110, AT3G47380, AT3G47490, AT3G47590, AT3G47830, AT3G48020, AT3G48180, AT3G48237, AT3G48640, AT3G48650, AT3G48710, AT3G48760, AT3G48860, AT3G48960, AT3G49210, AT3G49340, AT3G49370, AT3G49630, AT3G49930,
AT3G50010, AT3G50040, AT3G50160, AT3G50170, AT3G50210, AT3G50350, AT3G50610, AT3G50860, AT3G51330, AT3G51340, AT3G51360, AT3G51370, AT3G51890, AT3G51940, AT3G52030, AT3G52250, AT3G52500, AT3G52535, AT3G52870, AT3G52920, AT3G53190, AT3G53235, AT3G53600, AT3G53950, AT3G54070,
AT3G54100, AT3G54200, AT3G54520, AT3G54530, AT3G55050, AT3G55070, AT3G55410, AT3G55665, AT3G55940, AT3G56300, AT3G56360, AT3G56390, AT3G56720, AT3G56880, AT3G57100, AT3G57280, AT3G57460, AT3G57470, AT3G57480, AT3G57640, AT3G57700, AT3G57958, AT3G58193, AT3G58280, AT3G58520,
AT3G58600, AT3G58720, AT3G58770, AT3G58890, AT3G59052, AT3G59570, AT3G59765, AT3G60090, AT3G60270, AT3G60690, AT3G60920, AT3G60940, AT3G61035, AT3G61270, AT3G61310, AT3G61560, AT3G61770, AT3G61810, AT3G61820, AT3G61898, AT3G61950, AT3G62080, AT3G62280, AT3G62422, AT3G62990,
AT3G63380, AT4G00165, AT4G00356, AT4G00890, AT4G00893, AT4G00905, AT4G01110, AT4G01210, AT4G01516, AT4G01740, AT4G01890, AT4G01920, AT4G01960, AT4G02250, AT4G02370, AT4G02410, AT4G02830, AT4G02940, AT4G03010, AT4G03440, AT4G03460, AT4G03965, AT4G04296, AT4G04745, AT4G04972,
AT4G05018, AT4G05040, AT4G05170, AT4G06503, AT4G06534, AT4G06632, AT4G06700, AT4G06748, AT4G06750, AT4G07812, AT4G07940, AT4G08230, AT4G08340, AT4G08555, AT4G08640, AT4G08691, AT4G08850, AT4G09130, AT4G09360, AT4G09420, AT4G09560, AT4G09690, AT4G09770, AT4G09780, AT4G09870,
AT4G10140, AT4G10220, AT4G10370, AT4G10520, AT4G10780, AT4G10980, AT4G11000, AT4G11190, AT4G11200, AT4G11290, AT4G11300, AT4G11521, AT4G11580, AT4G11940, AT4G11945, AT4G12065, AT4G12270, AT4G12423, AT4G12490, AT4G13040, AT4G13330, AT4G13500, AT4G13550, AT4G14050, AT4G14230,
AT4G14370, AT4G14460, AT4G14780, AT4G15053, AT4G15070, AT4G15563, AT4G15740, AT4G15775, AT4G16040, AT4G16162, AT4G16195, AT4G16200, AT4G16355, AT4G16400, AT4G16500, AT4G16650, AT4G16840, AT4G16960, AT4G17010, AT4G17215, AT4G17505, AT4G17580, AT4G17590, AT4G17690, AT4G18000,
AT4G18650, AT4G18815, AT4G19220, AT4G19360, AT4G19370, AT4G19460, AT4G19530, AT4G19970, AT4G20000, AT4G20006, AT4G20430, AT4G20470, AT4G20730, AT4G20770, AT4G20920, AT4G21865, AT4G21902, AT4G22020, AT4G22190, AT4G22580, AT4G22640, AT4G22800, AT4G22840, AT4G22990, AT4G23090,
AT4G23215, AT4G23470, AT4G23720, AT4G23760, AT4G24060, AT4G24090, AT4G24100, AT4G24160, AT4G24310, AT4G24530, AT4G24970, AT4G25030, AT4G25160, AT4G25310, AT4G25620, AT4G26130, AT4G26210, AT4G26255, AT4G26380, AT4G26480, AT4G26550, AT4G26830, AT4G27270, AT4G27560, AT4G27640,
AT4G27657, AT4G27660, AT4G27840, AT4G28703, AT4G28900, AT4G29260, AT4G29750, AT4G29780, AT4G29990, AT4G30020, AT4G30060, AT4G30150, AT4G30350, AT4G30410, AT4G30490, AT4G30500, AT4G30640, AT4G31210, AT4G31230, AT4G31350, AT4G31985, AT4G32000, AT4G32105, AT4G32285, AT4G32290,
AT4G32360, AT4G32440, AT4G32560, AT4G33467, AT4G33620, AT4G33760, AT4G33770, AT4G33870, AT4G33890, AT4G33985, AT4G34150, AT4G34170, AT4G34180, AT4G34810, AT4G35070, AT4G35110, AT4G35670, AT4G35710, AT4G35987, AT4G36430, AT4G36945, AT4G37100, AT4G37180, AT4G37250, AT4G37560,
AT4G38030, AT4G38520, AT4G38550, AT4G38650, AT4G39060, AT4G39270, AT4G39420, AT4G39780, AT4G39820, AT4G39830, AT4G39840, AT4G40011, AT4G40070, AT5G01200, AT5G01750, AT5G01950, AT5G02021, AT5G02920, AT5G02970, AT5G03370, AT5G03377, AT5G03390, AT5G03435, AT5G03640, AT5G03705,
AT5G03795, AT5G04730, AT5G04970, AT5G05060, AT5G05090, AT5G05140, AT5G05190, AT5G05330, AT5G05350, AT5G06260, AT5G06480, AT5G06490, AT5G06520, AT5G06540, AT5G06740, AT5G06750, AT5G07140, AT5G07310, AT5G07315, AT5G07650, AT5G08670, AT5G09460, AT5G09461, AT5G09462, AT5G09463,
AT5G09880, AT5G10130, AT5G10410, AT5G10760, AT5G11000, AT5G11090, AT5G11250, AT5G11290, AT5G11325, AT5G11970, AT5G12340, AT5G12420, AT5G13250, AT5G13890, AT5G13950, AT5G14330, AT5G14470, AT5G14520, AT5G14860, AT5G14940, AT5G15260, AT5G16170, AT5G16800, AT5G16900, AT5G17110,
AT5G18210, AT5G18230, AT5G18310, AT5G18360, AT5G18500, AT5G18590, AT5G18940, AT5G19015, AT5G19050, AT5G19230, AT5G19350, AT5G19700, AT5G20050, AT5G20440, AT5G20852, AT5G21080, AT5G21110, AT5G21940, AT5G22270, AT5G22690, AT5G22700, AT5G22890, AT5G23212, AT5G23460, AT5G23510,
AT5G23989, AT5G24040, AT5G24230, AT5G24250, AT5G24430, AT5G24610, AT5G24620, AT5G24690, AT5G25050, AT5G25100, AT5G25260, AT5G25280, AT5G25422, AT5G25440, AT5G25451, AT5G25754, AT5G25800, AT5G25820, AT5G25920, AT5G26250, AT5G27238, AT5G27705, AT5G27750, AT5G28060, AT5G28253,
AT5G28288, AT5G28600, AT5G28635, AT5G28894, AT5G29550, AT5G29613, AT5G30380, AT5G31770, AT5G31804, AT5G31821, AT5G32450, AT5G33330, AT5G35207, AT5G35339, AT5G35370, AT5G35526, AT5G35760, AT5G35777, AT5G35860, AT5G35960, AT5G36080, AT5G36297, AT5G36903, AT5G36925, AT5G36930,
AT5G36937, AT5G37017, AT5G37270, AT5G37442, AT5G37474, AT5G37480, AT5G37490, AT5G37540, AT5G37790, AT5G38212, AT5G38220, AT5G38310, AT5G38900, AT5G38975, AT5G38990, AT5G39000, AT5G39020, AT5G39090, AT5G39580, AT5G39581, AT5G39770, AT5G40510, AT5G40590, AT5G40680, AT5G40690,
AT5G41100, AT5G41170, AT5G41380, AT5G41420, AT5G41660, AT5G41800, AT5G41860, AT5G41890, AT5G42250, AT5G42330, AT5G42420, AT5G42440, AT5G43066, AT5G43401, AT5G43420, AT5G44090, AT5G44220, AT5G44375, AT5G44380, AT5G44585, AT5G44680, AT5G44894, AT5G44910, AT5G44920, AT5G44990,
AT5G45000, AT5G45060, AT5G45280, AT5G45490, AT5G45500, AT5G46080, AT5G46195, AT5G46260, AT5G46295, AT5G46325, AT5G46490, AT5G46510, AT5G46720, AT5G46890, AT5G46900, AT5G46910, AT5G46950, AT5G47070, AT5G47225, AT5G48420, AT5G48430, AT5G48500, AT5G48540, AT5G48560, AT5G48605,
AT5G48657, AT5G48680, AT5G49410, AT5G49525, AT5G49560, AT5G49680, AT5G50140, AT5G50860, AT5G51160, AT5G51180, AT5G51380, AT5G51400, AT5G51410, AT5G51490, AT5G51590, AT5G51730, AT5G51780, AT5G51795, AT5G51800, AT5G52030, AT5G52410, AT5G52810, AT5G53030, AT5G53110, AT5G53135,
AT5G53588, AT5G53590, AT5G53592, AT5G54145, AT5G54148, AT5G54400, AT5G54420, AT5G54460, AT5G54620, AT5G54710, AT5G54720, AT5G54920, AT5G55056, AT5G55100, AT5G55132, AT5G55350, AT5G55560, AT5G55980, AT5G56452, AT5G56865, AT5G56980, AT5G57210, AT5G57230, AT5G57400, AT5G57480,
AT5G59070, AT5G59170, AT5G59260, AT5G59360, AT5G59410, AT5G59680, AT5G59990, AT5G60270, AT5G60530, AT5G60548, AT5G60570, AT5G60615, AT5G60700, AT5G60750, AT5G60966, AT5G61120, AT5G61345, AT5G61560, AT5G61890, AT5G61970, AT5G62420, AT5G62610, AT5G62720, AT5G62760, AT5G63168,
AT5G63990, AT5G64090, AT5G64100, AT5G64170, AT5G64460, AT5G65130, AT5G65166, AT5G65320, AT5G65370, AT5G65925, AT5G65980, AT5G66340, AT5G66490, AT5G66790, AT5G66950, AT5G67410, AT5G67430, AT5G67510, AT5G67540, AT5G67630, AT5MAT, ATB' GAMMA, ATCSLA09, ATG2, ATGP4,
ATHM2, ATL15, ATM, ATMAP65-6, ATML1, ATMND1, AtMYB103, ATP-PRT1, ATR2, ATRER1C1, ATRX, ATSAC1B, AUX1, AZG2, BAK1, BAM7, BAP2, BBX28, BETA-VPE, BGAL12, BGAL16, BGAL5, BIA1, BNQ2, BOP2,
BPC7, BPEp, BPM1, BRU6, BSK3, BSK7, BSL1, BSU1, BT2, BXL3, bZIP2, BZIP27, BZIP28, BZIP53, c-NAD-MDH1, CAD1, CAD6, CAL, CAM8, Cand3, Cand6, CARB, CAT1, CAX4, CBL1,
CBL7, CBP60G, CCD1, CCR1, CCX4, CDS2, CENP-C, CER9, CERK1, CES101, CESA1, CHI, CHIA, ChiC, CHR34, CHX16, CHX9, CINV2, CIP1, CIP111, CIPK12, CIPK13, CK1, ckl12, CKX4,
CLA1, CLC2, CLE14, CLE20, CLE27, CLL1, CLPS5, CLT1, CNBT1, CNGC14, CNGC17, CNGC3, CNI1, CNX5, COBL1, CP1, cpHsc70-2, CPK17, CPK21, CPK22, CPK27, CPK29, CPK5, cPT1, CPZ,
CRCK1, CRF11, CRK, CRK10, CRK11, CRK13, CRK14, CRK2, CRK24, CRK26, CRK3, CRK31, CRK34, CRK5, CSLA02, CSLA11, CSLD2, CSN5A, CUC2, CWINV5, CYCA1;1, CYCA2;3, CYCD2;1, CYCD3;3, CYCD4;1,
CYCJ18, CYP702A7P, CYP705A1, CYP705A13, CYP705A22, CYP707A3, CYP71, CYP710A3, CYP71A12, CYP71B2, CYP71B23, CYP71B30P, CYP71B7, CYP735A2, CYP78A8, CYP81D3, CYP81D7, CYP81D8, CYP82C3, CYP83A1, CYP83B1, CYP84A4, CYP86A2, CYP86A7, CYP86A8,
CYP96A5, D27, DABB1, DCL3, DCP2, DCP5, DD18, DEG9, DES-1-LIKE, DFL1, DGL, DIN10, DIN9, DIS2, DL1C, DML2, DOF1, DTA2, DUF6, DWF1, E2F3, ECA2, ECIP1, EDA21, EDA3,
EDA36, EDA8, EDS5, EHD2, EIF4B1, EIF4E, EIN2, ELF4-L4, ELF5A-3, ELIP2, EMB1290, EMB1303, emb1513, emb1967, emb2739, emb2746, EMB2773, EMB3114, EMS1, ENGase85A, ENODL22, ENP, EP3, EPF1, ERG28,
ERO1, ERO2, ESK1, ESP, EXO70E1, EXO70H1, EXO70H2, EXO70H5, EXPA4, EXPA9, EXT13, EXT4, F8H, FAB1D, FANCM, FAS2, FBA6, FBD1, FC2, FCLY, FD3, FER, FH4, Fh5, FH8,
FKD1, FLA1, FLDH, FLS4, FMO GS-OX3, FOLB1, FP3, FRD3, FRK1, FRO2, FRO5, FRS1, FRU, FRUCT5, FT, ftsh3, FUS6, FYPP1, G6PD6, GA20OX3, GA2OX4, GAD4, GAE6, GAPCP-2, GASA5,
GATA1, GATA27, GATA5, GATA6, GATL10, GATL3, GAUT6, GBF3, GDAP1, GDI1, GDU5, GER2, GFA2, GGT1, GH3.17, GH9B16, GH9B17, GID1C, GIK, GLIP4, GLP8, GLR1.3, GLR3.3, GLR5, GPAT1,
GPAT7, GR-RBP5, GRF3, GRF4, GRI, GRIK2, GRP19, GRXC1, GS2, GSA1, GSA2, GSO1, GSR 1, GSR2, GSTF7, GSTU11, GSTU18, GSTU9, GTB1, GTR1, GTR2, GulLO2, GUS1, HA2, HA7,
HAC4, HAE, HAP8, HAT3, HB-1, HB-7, HB30, HB4, HBP5, HCD1, HCF101, HCF152, HDG1, HDG11, HDG2, HDH, HEMA2, hemb2, HIR2, HIT3, HKT1, HLECRK, HMT-1, Hop1, HR3,
HR4, HSFB3, HSK, HSL1, HST, HVA22J, HXK2, I-2, IAA10, IAA14, IAA28, IAA8, IAMT1, ICK1, ICK3, IDD12, IDH1, IDL1, IDL5, IGMT4, ILL3, ILL6, ILR3, IOS1, IPP2,
IPT1, IPT5, IPT7, IPT8, IQD24, IQD25, IQD6, IRT1, IRX1, IWS1, JAZ1, JAZ10, KAN3, KCR2, KCS1, KCS12, KCS5, KEA6, KRP6, KT1, KUP6, KUP7, LAC12, LAC5, LACS1,
LACS3, LAF3, LAG13, LBD19, LBD9, LCR12, LCR16, LCR17, LCR29, LCR34, LCR37, LCR43, LCR48, LCR84, LECRKA4.1, LECRKA4.3, LGT8, LGT9, LHT1, LHT7, LINC4, LOG1, LOG5, LOG6, LOL2,
LOX2, LOX3, LOX4, LOX5, LPA1, LRX1, LSF1, LSM6A, LTI65, LTI78, LTP5, LUH, LUL3, LUL4, LUT2, LYK4, LYK5, LYM2, MAG2, MAKR5, MAMI, MAP70-3, MAPKKK15, MAPKKK5, MC2,
MCT1, MDHAR, MED19A, MEE16, MEK1, MES14, MGT4, MIM, MIR165a, MIR166e, MIR166f, MIR168b, MIR171b, MIR173, MIR397a, MIR399f, MIR827, MIR829, MIR863, MIR869, MIZ1, MKS1, ML3, MLO12, MLO2,
MLO3, MMP, MOT1, MPK17, MPK2, MRPL11, MS5, MSI2, MT1A, MTHFR1, MTHFR2, MTM1, MTM2, MUB4, MUG1, MUM2, MUR4, MVD1, MYB1, MYB10, MYB105, MYB107, MYB108, MYB11, MYB15,
MYB2, MYB23, MYB25, MYB30, MYB39, MYB41, MYB46, MYB4R1, MYB51, MYB66, MYB68, MYB70, MYB78, MYB84, MYB86, MYB87, MYB92, MYB96, MYB99, MYBL2, NAC025, NAC032, NAC047, NAC086, NAC105,
NAD-ME2, NADK1, NAK, NAM, NAP1;3, NdhU, NF-YA10, NF-YA2, NGA3, NHL2, NHL3, NIA1, NiaP, NIMIN1, NIP3;1, NIP4;2, NLA, NLP7, NodGS, NOF1, NOP56, NPC1, NPR4, NPY5, NRPB12,
NRT2:1, NSH3, NSI, NSL1, NST-K1, NTMC2T4, NUDT17, NUDT18, NUDT3, NUDX19, NUDX25, OBE2, OCT6, OFP13, OFP8, OGG1, OLI2, OPCL1, OPT4, OPT7, ORP2A, ORP3C, P4H5, PA2, PAKRP1,
PANK1, PAO3, PAP5, PBL1, PCK2, PDE337, PDF2, PDIL5-4, PDK, PEN2, PEN3, PEPKR1, PER4, PERK2, PERK9, PEX11A, PFD3, PG2, PGAZAT, PGL1, PH1, PHB3, PHS1, PHT1;1, PHT1;3,
PHT1;4, PHT1;9, PID, PIN6, PIP5K3, PIP5K9, PIRL2, PIRL8, PIT1, PKP-BETA1, PLL2, PLL3, PLL4, PLL5, PMSR2, PMT1, PMT5, POLA2, Pol{lambda}, POR C, PP2-A5, PP2-A7, PP2-B14, PPa6, PPI2,
PPK1, pPLAIIIbeta, PRE5, PROPEP2, PROPEP3, PROT2, PRR5, PRXCA, PSAD-2, PSD1, PSI-P, PSK1, PSK3, PSK4, PSK6, PSY1, PTB1, PTF1, PTR3, PTR4, PUB12, PUB14, PUB18, PUB23, PUP7,
PUR ALPHA-1, PYD1, PYR4, QRT2, RABA1b, RABA2D, RABA6b, RAD54, RAN4, RAP2.10, RAP2.7, RBOHA, RBP31, RBP47A, RBP47C, RBP47C', RCD1, RD21A, RD22, RDUF1, REV3, RGA1, RGD3, RGF2, RGF7,
RGF8, RGL2, RGLG2, RGLG4, RGP1, RGTA2, RGXT2, RHF1A, RHF2A, RHS19, RHS8, RIN13, RIN3, RIP2, RIPK, RKP, RLP11, RLP19, RLP2, RLP21, RLP23, RLP33, RLP35, RLP36, RLP38,
RLP46, RLP53, RLP9, RMA2, RNR1, ROT3, RPM1, RPN1A, RPS2, RPS4, RPS6, RPT2a, RR21, RR24, RRS1, RRTF1, RSW10, RTFL11, RTL1, RTV1, RUP2, RUXF, SAC3C, SAC52, SAG20,
SAG21, SAMC1, SAUR21, SAUR9, SBT4.13, SCL13, SCPL15, scpl18, SCPL19, scpl30, scpl50, SCRL3, SDE5, SDG16, SDR3, SDR5, SEC, SEC14, SEC8, SERK5, SGT, SGT1A, SHN2, SHS1, SHV3,
SIEL, SIP1, SIP2;1, SIP3, SK 11, SK18, SK32, SK41, SKdZeta, sks8, SLD1, SLY2, SNAP33, SNRK2.3, SNX2b, SOBIR1, SOG1, SPD1, SPDS3, SPI, SPL1, SPPL3, SPPL5, SPS1F, SRS6,
SS3, STN7, STOP1, STP1, STT3A, STZ, SULTR1;2, SULTR4;1, SUR1, SURF1, SUVH3, SUVR1, SVL2, SWEET3, SWEET7, SYN2, SYP111, SYP121, SYP125, SYP32, SYP73, SYTD, SZF1, TAF6B, TAG1,
TAP46, TAS1C, TBL15, TBL21, TBL28, TBP1, TCP16, TCP20, TDR1, TEJ, TET14, TGA6, TGA9, TH7, TH9, THE1, THM1, THO7, THX, TI1, Tic32-IVa, TIFY8, TIP4;1, TKI1, TLP7,
TMO6, TOC64-III, TOPP1, TPP, TPPJ, TPR10, TPX1, TRE1, TRIP-1, TRM21, TRM23, TRM3, TRM8, TRX2, TRY, TSD2, TT10, TT2, TTA1, TTL3, TTL4, TTN7, TY1, TZP, UBC20,
UBC33, UBP11, UCC2, UCNL, UCP5, UGD2, UGP1, UGT71D1, UGT73B2, UGT76B1, UGT78D2, UMAMIT24, UMAMIT39-psi, UPI, UPL7, URE, URED, USPL1, UTR2, UVR8, VAD1, VAMP725, VAMP727, VCL1, VDAC3,
VHA-A, VHP2;2, VPS26A, VRN1, VSR5, VSR6, VSR7, VTC5, WAKL2, WAKL4, WAKL5, WAKL6, WIH2, WNK4, WOL, WR3, WRKY11, WRKY14, WRKY15, WRKY17, WRKY19, WRKY22, WRKY27, WRKY29, WRKY3,
WRKY30, WRKY33, WRKY4, WRKY40, WRKY47, WRKY48, WRKY49, WRKY51, WRKY54, WRKY60, WRKY7, WRKY71, WRKY72, WRKY8, WRKY9, XBAT31, XBAT34, XEG113, XF1, XGD1, XIH, XLG3, XRCC4, XTH2, XTH29,
XTH30, YDA, YLS5, YUC3, YUC5, YUC8, ZAC, ZAR1, ZAT11, ZAT6, ZF1, ZF14, ZFP2, ZIP2, ZIP9, ZPR1, ZTL, ZW18, ZWI
